GO term: synaptic signaling
Species: Mus musculus
Database: Gene Ontology annotations
Description: Cell-cell signaling to, from or within a synapse.
Identifier: GO:0099536
Parent terms: is a cell-cell signaling
Child terms with annotated genes: postsynaptic signal transduction (76); synaptic signaling by nitric oxide (2); trans-synaptic signaling (398); synaptic signaling via neuropeptide (11); signal release from synapse (91)
Aspect: biological process
Further genes annotated only to more specific terms: 447
Evidence codes: IBA biological aspect of ancestor; IDA direct assay; IEA electronic annotation; IMP mutant phenotype

Genes annotated directly (6):
- Lrit1 (leucine-rich repeat, immunoglobulin-like and transmembrane domains 1): acts upstream of or within, IMP (occurs in retina) PMID:29590623
- Calb2 (calbindin 2): involved in, IDA PMID:10220453; IDA PMID:35165172
- Grm1 (glutamate receptor, metabotropic 1): involved in, IEA
- Elfn1 (leucine rich repeat and fibronectin type III, extracellular 1): acts upstream of or within, IMP PMID:36179691
- Lrit3 (leucine-rich repeat, immunoglobulin-like and transmembrane domains 3): acts upstream of or within, IMP PMID:31959619
- Rab3gap2 (RAB3 GTPase activating protein subunit 2): involved in, IBA
